Transcription factor: ATF2 (activating transcription factor 2)
Species: Homo sapiens
Database: ChEA3 tissue library, heart
Content: genes co-expressed with the factor in samples of this tissue

Co-expressed genes (300):
VPS54, SMAD5, ZNF12, ATP11B, MED23, STAG1, PALS1, ARFGEF1, ZNF518B, PIK3C3, PIK3R4, MLH3, SCAF11, CMTR2, CCNT2, OSBPL8, NBN, MFAP3, IFT88, LMBR1, SLC30A6, MAP3K2, ZNF654, ZMYM5, ZDHHC17,
ZBTB1, EXOC5, LRP6, ZNF776, ZNF644, WDR35, RBAK, AGPS, MAN1A2, ERCC6L2, BTBD7, UHRF2, LATS1, ZNF623, MAPK8, AASDH, RAPGEF6, ZMYM4, ANGEL2, CCDC88A, ZBTB33, ICE1, RLF, CAPN7, NCBP1,
CAMSAP2, NPHP3, SRBD1, RP11-437B10.1, ZBTB41, APC, CEP170, GPATCH2, ZNF548, ICE2, PIBF1, NUP58, ZFYVE16, MANEA, ZNF254, ZBTB6, SKIC3, INTS2, CENPC, ZMYM1, NUFIP2, EPC2, SETX, ZFYVE9, TRNT1,
KLHL9, NSD3, TCF12, LIN54, ITCH, THUMPD1, ZNF823, COG3, MKLN1, ZNF451, TASOR, JMJD1C, ZNF510, CGGBP1, SEPTIN10, ZNF614, SUZ12, KRIT1, CDK14, APPBP2, PDS5B, LRRC40, CNTLN, DNAJC13, ZNF480,
SIKE1, TMEM184C, PANK3, MIA3, BDP1, KIAA1586, ZNF606, WDR5B, POLR2B, SENP5, ZNF627, KBTBD2, FBXO34, NEK1, PIK3CA, CDKAL1, CD2AP, PPP4R3A, ZNF426, APAF1, IREB2, TOPORS, ZNF594, MIER3, TNKS,
ZNF432, PIGN, TPP2, KLF12, AKAP11, ARHGAP12, RANBP2, NBAS, GPSM2, ZNF780A, ZNF17, MORC3, STAM2, ZFR, ZNF615, LTN1, USP8, TAF2, ZHX1, MIB1, PTAR1, ATF7IP, RBM26, STK3, SEC24B,
ZCCHC4, WDR48, SF3B1, SOCS4, ZFX, CRNKL1, BLTP3B, UBXN7, WDFY3, CEP162, CNOT6, AEBP2, KCTD3, RYK, BMPR1A, PKN2, YOD1, CEPT1, ZNF616, LNPK, ZBTB34, TP53BP1, PDE10A, MAP3K7, CDK13,
ATAD2B, AP5M1, TTC21B, EFCAB7, ARL6, AGGF1, ZSCAN12, ARID4B, THAP12, STYX, PTPRK, TRIM37, ZNF33A, KIAA1143, DENND4C, HECTD1, ETNK1, ZNF836, NEDD1, LRRC58, GNB4, NR2C2, STXBP3, AHCTF1, TBC1D32,
TOP2B, MPHOSPH9, ZBTB44, TMTC2, GORAB, VCPIP1, PJA2, USP6NL, NHLRC3, ZNF268, CDC27, GEN1, IBTK, TBC1D12, ZNF180, RBM27, POFUT3, BIRC6, FAM135A, SMARCAD1, ELMOD2, SEPSECS, ZNF354C, TMED8, KRABD5,
DESI2, RASA2, PGBD2, SPTY2D1, TMEM33, PRDM10, ZFP28, ZNF507, FOXN2, RASSF8, HECTD2, AKAP10, LIN7C, PWWP2A, SNX13, VIRMA, SPATA7, IPO8, MARCHF6, TXNDC16, NRIP1, ZFP62, ACVR2A, DPY19L1, ZNF35,
BLZF1, CDK19, ULK2, FIGNL1, CEP192, SACM1L, PURB, MINDY3, FNIP1, UBA6, ETAA1, EXOC1, RNGTT, ZNF551, SPIN1, LEMD3, NAA35, SMAD2, BBS10, HACE1, TBC1D19, RPS6KC1, PYGO1, ZW10, LSM11,
SETD2, UBR1, ESCO1, FBXL2, WWC2, RUFY2, SMC5, SLC35D1, ELF2, CEP290, ZDHHC13, RNF111, PPP4R1, TMTC3, SUDS3, YIPF6, DOP1A, SESTD1, TNPO1, SWT1, RAD51B, CLTC, KMT5B, MAP4K3, PDZD8
